siRNA binding
Xenopus laevis, Gene Ontology annotations

Binding to a small interfering RNA, a 21-23 nucleotide RNA that is processed from double stranded RNA (dsRNA) by an RNAse enzyme.

Identifier: GO:0035197
Synonyms: small interfering RNA binding
Parent terms: is a regulatory RNA binding
Aspect: molecular function
Evidence codes: IEA electronic annotation; ISS sequence or structural similarity

Genes annotated directly (6):
- fmr1.S (fragile X messenger ribonucleoprotein 1 S homeolog): enables, ISS
- ago2.S (argonaute 2, RISC catalytic component S homeolog): enables, IEA
- ago2.L (argonaute 2, RISC catalytic component L homeolog): enables, ISS; IEA
- tarbp2.L (TARBP2 subunit of RISC loading complex L homeolog): enables, IEA
- fmr1.L (fragile X messenger ribonucleoprotein 1 L homeolog): enables, ISS
- tarbp2.S (TARBP2 subunit of RISC loading complex S homeolog): enables, IEA
